# Rdh12

Organism: Mus musculus
Source: miEAA, NPInter mature

microRNAs (8):
- mmu-miR-28a-3p
- mmu-miR-127-3p
- mmu-miR-691
- mmu-miR-509-3p
- mmu-miR-295-3p
- mmu-miR-3099-3p
- mmu-miR-133b-3p
- mmu-miR-133a-3p
